Organism: Mus musculus
Source: Gene Ontology annotations
Aspect: molecular function
Evidence codes: IEA electronic annotation

Genes annotated directly (2):
- Nmt1 (N-myristoyltransferase 1): enables, IEA
- Nmt2 (N-myristoyltransferase 2): enables, IEA

GO term: CoA-dependent peptidyl-lysine N6-myristoyltransferase activity
Catalysis of the reaction: L-lysyl-[protein] + tetradecanoyl-CoA = CoA + H+ + N(6)-tetradecanoyl-L-lysyl-[protein].
Identifier: GO:0140770
Parent terms: is a peptidyl-lysine N6-myristoyltransferase activity
